Organism: Mus musculus
Source: miEAA, GO Annotations indirect mature

microRNAs (55):
mmu-let-7d-5p mmu-miR-1195 mmu-miR-124-3p mmu-miR-124-5p mmu-miR-149-5p mmu-miR-181a-5p mmu-miR-1a-3p mmu-miR-204-5p mmu-miR-206-3p mmu-miR-218-5p mmu-miR-223-3p mmu-miR-297b-3p mmu-miR-297c-3p mmu-miR-3082-5p mmu-miR-3089-5p mmu-miR-30a-5p mmu-miR-30d-5p mmu-miR-324-3p mmu-miR-340-5p mmu-miR-343 mmu-miR-344d-3p mmu-miR-344e-3p mmu-miR-3473c mmu-miR-34b-5p mmu-miR-3572-3p
mmu-miR-381-3p mmu-miR-410-3p mmu-miR-452-5p mmu-miR-466a-3p mmu-miR-466d-3p mmu-miR-466e-3p mmu-miR-466f-3p mmu-miR-466l-3p mmu-miR-466n-3p mmu-miR-466q mmu-miR-467b-3p mmu-miR-467c-3p mmu-miR-467d-3p mmu-miR-467e-3p mmu-miR-467f mmu-miR-467g mmu-miR-495-3p mmu-miR-5101 mmu-miR-539-5p mmu-miR-568 mmu-miR-665-3p mmu-miR-669c-3p mmu-miR-6902-3p mmu-miR-7008-3p mmu-miR-7013-3p
mmu-miR-7026-3p mmu-miR-7217-5p mmu-miR-759 mmu-miR-7b-5p mmu-miR-804

microRNA set: mechanoreceptor differentiation (GO:0042490)
